# mammary gland development (GO:0030879)

Organism: Rattus norvegicus
Source: miEAA, GO Annotations indirect mature

microRNAs (13):
rno-miR-30a-5p, rno-miR-139-5p, rno-miR-24-3p, rno-miR-221-3p, rno-miR-181a-5p, rno-miR-222-3p, rno-miR-1-3p, rno-miR-101a-3p, rno-miR-320-3p, rno-miR-378a-3p, rno-miR-122-5p, rno-miR-29a-3p, rno-miR-206-3p
